# REC-1

Organism: Homo sapiens
Source: Harmonizome dataset Klijn et al., Nat. Biotechnol., 2015 Cell Line Gene Expression Profiles
Set type: cell line
Association: gene-cell line associations by differential expression of gene across cell lines
Measurement: gene expression by RNA-seq

High expression (1638):
NFKBID, SOWAHD, ZNF341, PYM1, YJU2, SH3TC1, ARHGAP17, LTB, RUNDC3B, AAAS, SIRT6, MIR3940, LIMD2, AP3B1, FAM120A2P, ADAT3, MED16, PHEX, SLC25A35, CLEC4A, RANGRF, GTF2F1, NDUFS7, SF3A2, CCDC50,
ZNF101, LOC554206, SARNP, WDR4, MAP2K7, MPND, MIR922, LOC100130856, TLR9, AKNA, RHOG, SNX15, ALKBH7, SMARCC2, CORO1A, BORCS6, ZBTB17, CLPP, FAABTP, RANBP3, CSNK1G2, ATG101, SIGLEC10, OAZ1, HASPIN,
C19orf25, NOP14, PLAC8, RUBCN, DNAJC14, BLOC1S1, CXCR5, BLOC1S1-RDH5, MRPL39, SSH2, EIPR1, CARMIL2, RAB11B-AS1, CTBP1-AS, P2RX5, PSPN, ABHD6, NFATC1, LIPE, SWSAP1, MCTP1, CD79A, NACA, CCDC191, RESF1,
PTPN6, P2RX5-TAX1BP3, SEPTIN1, ITGAE, LOC283887, WDR18, SMC6, IQCN, ERICH6, BHLHE41, ARL2-SNX15, RGS19, DOHH, PTRHD1, RNF126, TFCP2, KDM4B, ATP2A3, ENOX2, CYB561A3, LSM7, CYFIP2, MYBL2, NCKAP1L, FAM193A,
CD37, ZNF414, ARHGAP24, NAP1L1, PAOX, COQ10A, QRSL1, MARS1, CS, SNN, RNF41, PA2G4, ACD, SHMT2, POU2F2, DUS3L, SGF29, ATP5F1B, CTBP1, SLC15A3, POLR2E, MBD3, TIMELESS, HCLS1, ESPL1,
ARHGAP45, SIPA1, ATG4C, NELFA, CTCF, KHSRP, RPUSD2, CHAF1A, MRPL53, MRPL4, DENND1C, CD83, VPS4A, WFDC21P, TLR6, MRPL54, LYN, PPAN, PRDM10-DT, AURKB, MYG1, UQCR11, ZNF653, ATP5MC2, NOP14-AS1,
PA2G4P4, CCDC62, CDC42SE2, PPAN-P2RY11, ATP6V0D1, NR1H2, MKNK2, STAT6, QTRT1, SPATC1L, PCED1B, ZNF141, WNK2, ITPR2, ALOX12B, TRAPPC5, NFATC3, BAZ2A, ELP6, CBLB, AANAT, TMED8, ACTR2, ZNF721, CFAP73,
THAP11, MARCHF9, CCDC12, SP140, MIR943, TIMM44, KCNMB4, SNORD32A, LOC100507412, TADA2B, SH2D3C, MIR17HG, SMIM14, FBXL12, PDCL3, P2RY11, UBXN11, COMMD1, FCHSD2, PPFIBP2, SHKBP1, TMEM160, CTRL, ARAP1-AS2, REL,
XAB2, U2AF1L4, PIN1, ETV1, MED26, GRK4, TMEM39B, ENTPD1-AS1, SWAP70, SNRNP25, RAVER1, GTPBP6, DNMT1, IZUMO4, LINC02878, DDX28, RAPGEF1, ZNF628, POLD4, RAB4B, EEFSEC, NSUN5, STX18, ASPHD2, SEPTIN6,
CPSF3, TRMT44, LINC03040, WAS, NR4A1, PTP4A3, PPM1L, PLEKHO1, UBALD2, ATP2B1-AS1, ZNF317, DCTN2, TATDN3, GRHPR, SLC2A6, HIVEP3, TPGS1, CNOT2, FOXP1, SLIRP-OT1, NXPH4, SPAG7, SHLD1, DUSP2, OSBPL11,
PPP5D1P, TMEM218, CEPT1, NACA2, NUP160, PUS10, ZNF57, EPM2A, CRLF3, RPL41, AGAP2, TNIP2, FUT2BP, VRK3, MIDN, ATP5MG, STXBP5-AS1, SP2, ZBTB49, TBC1D9, XRCC3, SIDT2, POP5, HIRIP3, KBTBD3,
CDC26, MIS18A, NLRC4, ENTPD1, CCND1, SNRPA, ORC1, EFCAB12, PSMB10, EVL, ZNF557, CHMP4A, RPL10, SYMPK, DGUOK, PAPOLG, MYD88, RFXANK, SNORA71E, ICAM3, DGKA, PDLIM1, CELA2B, TFEB, CHEK1,
ETNK1, MIR564, ARAP1, MICOS13, NIPA2, EIF3G, KBTBD8, ORAI2, ARL2, CCDC157, PRMT1, FAU, GMIP, GPN2, RPL6, PPP1R9B, RPAP3, OSBPL8, ABHD17A, PPP1R7, TAS1R3, HIGD2A, FOXRED1, STXBP2, THOP1,
RASGRP1, RPS28, FDX2, TIMM10, NSF, FBXW4, EED, POLRMT, NOL7, TRAF4, RNASEH1, PGLS, VRK1, GRPEL1, CWF19L1, TMPO-AS1, SLC25A5-AS1, NLRC3, INTS6L, LOC100652768, RAD51C, WDR74, RALGPS2, SNHG7, WHAMMP1,
NUDT17, TMSB4X, GEN1, REXO4, NOPCHAP1, MTFP1, OPRL1, ZNF593, NDUFA11, LOC374443, FCHO1, PTPRCAP, SNORD95, ZNF48, TCF3, CDNF, TYK2, REM2, BOLA2, IKBKE-AS1, MATK, DBP, RPIA, TSPAN33, TAF5,
ORMDL2, ARPC3, SYNGR3, STX18-AS1, FDXACB1, MIF4GD, CHD1, KIF26B, NRL, BUD13, RILPL2, ZBTB32, TMEM256, ITSN2, NIPSNAP3B, PEX16, RAD51, PDE6D, NUDT1, IKBKE, UBL5, ARHGAP9, TRAPPC12, CDKN2C, R3HDM4,
SMAP2, LINC00926, TMEM243, ZFC3H1, NFKBIE, AFTPH, DAZAP1, TTF2, ADAP2, ETV2, HIGD1B, INO80B, LARP4, LOC100505942, LOC390937, HIP1R, TERF2, SLX4, CD101, RANBP10, H2BC15, PIK3CD, STK11, ECSIT, REX1BD,
TREX2, MAP4K1, RELT, UCP3, SAFB2, MIR3661, FAHD2A, TNFRSF13C, ZNF837, TSSK6, LENG1, ZC3H10, CCDC28B, MAP2K3, ULK4, NFKB2, FIP1L1, MRPS18A, KCND1, APBA3, DDX54, SCARNA9, NARS2, SNHG17, PANK1,
SCARNA17, ZNF177, AP1B1, ARPC5L, H2AC12, TIPE1, MDS2, MIR1292, PRR22, DNPH1, LINC01431, LOC440600, RELB, MYH3, HDGFL2, TMEM170B, TBX21, LRWD1, OCEL1, CCDC167, BCL2L12, FKBP5, TMEM225B, SLC26A4, ODF2,
CSK, CENPP, SAFB, SCAF4, SGO1, JADE2, DENND1A, FAIM, RBM23, MAP3K7CL, TSFM, MOB1A, RELL2, CXXC1, TCTN3, ANGPTL6, TLE1, ELOF1, SYVN1, ACOX3, C16orf86, YDJC, WEE1, RTN4IP1, RPL18A,
LRRC37A2, NDUFA13, UHRF1, CDK4, LOC728752, ABCA11P, PLIN5, PCNA-AS1, GPATCH3, KDM4D, GPANK1, LOC100288798, RPS6KA1, UXT-AS1, RPS2, AIP, TCHP, PTGER4, EMC6, MTO1, LOC100506023, UIMC1, PARN, SH2B2, ADD1,
TSGA13, CENPA, TMEM135, EHD1, SLC25A6, ZNF430, PTGES3, INPP5J, IFT57, ELL, TSNAXIP1, AATF, RAB11B, HNRNPM, ETFBKMT, FAM174C, KCTD6, UBE2D2, MTPN, PTPN1, LUZP6, HDAC9, GRK3, MIR3655, SSNA1,
LIPT2, PPM1E, ARHGAP30, KREMEN2, GPR108, PIAS4, RDH14, TMEM131, C10orf143, SF3A1, SMARCD1, DMAP1, LOC100288123, LINC-PINT, CCDC22, ZNF559-ZNF177, HAUS3, MAP2K2, TREX1, LIMS2, GPATCH11, NEK8, TMEM191A, EOLA1, LYAR,
IL10RB-DT, MED25, TUBB4A, NPPA, MRPL48, STAC3, PELI1, PASK, MPV17L2, MIR423, U2AF1, FCMR, ENDOG, CDCA8, KRI1, RASSF5, ODAD3, SNORD15A, CYBC1, BNIP1, SPOUT1, HNRNPR, SCARNA2, GIT2, PCBP2,
HIKESHI, JAZF1, IKZF2, MCM5, FYTTD1, ATP5F1D, MED11, MIR1909, EFCAB11, LOC286367, CACTIN-AS1, NGLY1, WHAMMP3, MVK, NSMCE3, RAD51L3-RFFL, H4C3, BLMH, ZNF296, ZSWIM9, EIF2B3, RPL35, SNX11, PRIM1, DANCR,
ZNF107, TRAPPC1, KTI12, RPLP2, AGBL5, HILPDA, TIMM13, ESYT1, AEBP2, FYN, LRSAM1, AARS1, RFFL, CD72, DMAC2L, NDUFA12, IFNGR1, FNBP1, SRA1, NUBP2, USF1, SLC25A19, KAT8, FGD3, ADORA2A,
SMIM7, ZNF555, C1orf54, DDX39A, STK4, H4C5, MIR4751, IRF5, YARS2, FAHD2B, PPP4C, TRANK1, INVS, PNPLA6, C1orf220, UCP2, PVRIG, CWF19L2, UTP4, RAB21, TAOK3, LYL1, YAF2, BIRC3, DCAF15,
SPACA9, WDCP, MIR4721, TIGD3, MT-TQ, SERPINB9, ATPAF2, A1BG, ZBTB39, PIK3AP1, MTA2, EML6, PET100, PRMT6, CNTRL, THAP2, FNTA, EEF2, FAM78A, ITGB2, SIAH2, CHAC2, RPA1, MAP3K1, TNFAIP8,
EIF4B, CDK9, MGC16142, SLC16A13, MSL3, RBM14, POLR3K, FAM228B, CCDC61, LINC00852, SOS1-IT1, RRM2, UBA52, RFX2, DNAJC4, CACTIN, MT-TI, USF3, NPPA-AS1, CD22, ZNF784, RPS15, PLCG2, WDTC1, LONP1,
ETFRF1, ARHGAP19, TWF2, HNRNPA1, VPS33A, BCL6B, H2BC7, PCIF1, ATF5, OGFOD2, SH3BP1, PHLDB3, CCDC69, ZNF426, NDUFA7, PLEKHJ1, ZNF77, NSUN6, RBM34, IGFALS, RMC1, LEAP2, GDF11, TINF2, BORCS8-MEF2B,
NELFB, MEF2B, LETM1, INTS4, EML4, NUDC, C1orf50, NOTCH2NLA, ELP4, EPS15L1, MMAB, MCM7, CKS1B, ATP13A1, HINT1, TARBP2, TNFRSF1B, RPS25, NRF1, FOXP3, IL4I1, XPA, DHX37, FBRS, SAAL1,
NGDN, CYB5D2, IL16, PELI3, CCT4, STAMBPL1, TCP10L, PDCD4-AS1, ZNF718, MIR4469, LOC401127, IK, GTF2H2C, MIR106B, SMYD4, MRM1, DNM2, MAGOH, SLC27A5, DRG1, RAC2, CBL, PSMC4, HSCB, CCDC183-AS1,
RPL19, ARID3A, MRPL41, PEX14, LAMB2P1, XTBD1, CREM, ASPNAT, ACAP1, GHRLOS, CEP57, LOC100652897, INO80B-WBP1, DCTPP1, PREB, CYP2R1, CHTF8, LINC00324, OST4, PLEKHG1, DNM1L, C9orf43, SKA1, PMS2CL, SF3A3,
ZNF671, VAV2, ANKLE1, PPP1CA, LOC730183, MIOS, MIR93, RSRC2, ZNF137P, FCGBP, MIR3618, CYP51A1-AS1, TLR1, PSTPIP1, PRDM2, LOC100287329, FDX1, PSME2, LOC642361, TIMM8B, NDUFA2, BCDIN3D, TRAF3IP3, SNRPD1, ZNF706,
TRIR, MITD1, MTHFR, ATAD2B, SNRNP48, CORT, IDH3B, LOC100508408, ZNF574, SFXN2, WASF2, IER5, NT5C1B-RDH14, EIF3F, PUS1, BOLA2B, ERCC6L2-AS1, NFKB1, ELP5, MARCKS, MIIP, RING1, TRIM34, C12orf43, WIPF1,
GRB2, EIF4ENIF1, KGD4, CRYZL1, MRPS27, FZR1, IDI2-AS1, RPL36, GKAP1, RAB4B-EGLN2, EIF5AL1, IDI1, SP100, ZBTB3, RPS7, PLCL2, MCRS1, MIR4680, DCPS, SNHG6, CARD8-AS1, ZCCHC10, LYG1, DCAF4L1, LOC100129924,
SLC29A1, ANP32B, DPF2, INKA1, TGFBR3L, PCP2, MIR570HG, ZRSR2, CNPY2, KDM2B, LDHC, MIR1227, RPL18, MRE11, SDR39U1, COPS7B, YEATS4, LOC100507670, UBXN1, TSGA10, SLC17A7, SNRPG, FLJ13224, DDX10, PPP2R3B,
EXO1, IER2, HHEX, PRDM10, PNRC2, VPS51, CATSPERD, HAUS7, SNW1, FEZ1, NSMCE4A, WDR83, ATXN2L, RC3H1, ZNF684, EPOP, PYGM, MARF1, GMNN, DCUN1D5, PPP1R8, MAPRE2, CUTC, MCMDC2, LOC100289230,
COXFA4L2, MTMR1, PBX2, ERH, TTLL11, GPSM3, PIP4P1, CCDC88B, CASP9, MIR4667, ANKRD49, GCDH, GTF3C2-AS1, SLC25A23, BCDIN3D-AS1, KLLN, SNORD59B, ABHD17B, SNAI3, NOTCH4, KRABD5, CNPY3, GNB3, ZNF253, ZNF266,
EIF5A, WFIKKN1, COPE, PPP1R2B, GTF2IRD2P1, SP110, SNORD104, PDCD4, SRSF9, ZC3H4, RPS5, CLDND2, KRR1, ACBD4, KEAP1, GALK1, EPN1, MIR3653, PARD6A, FLVCR1-DT, TMEM102, TNFRSF18, ZNF143, NT5M, TEDC1,
OLMALINC, MRPS28, SNX25, CDK5R1, SERGEF, CTNNBL1, BCL7A, IQSEC1, GSAP, RPS11, GTPBP3, ASF1B, MDP1, LSS, SECISBP2, LBH, OSTF1, TRIM38, ARMH1, FKBP8, DKC1, KHDC1, ZNF689, CEP19, SLC7A6OS,
KIF22, PLEKHA2, SEC61B, EDC4, ADORA2A-AS1, PDE7A, LSM10, LRTOMT, LDHB, FCHSD1, TMC6, DCXR, NR6A1, HEATR5B, FARSA, FUS, MEN1, AKAP17A, TRAFD1, ATP23, TAMM41, CCDC183, BMS1P20, RHBDF2, DEF6,
NDUFV2, NUDCD2, ARHGEF1, SNRNP35, DNAH1, C2orf68, DUS2, COPS5, INTS15, LOC100287042, AMN1, MED27, FBXL15, UBXN6, SMARCB1, ZBTB44, RRP8, TMT1A, SLC44A2, POLD1, SLC6A16, EPB41L4A-AS1, FH, ALKBH4, MYH11,
RINL, UVRAG, CBX8, SNAI3-AS1, TMEM175, LMNB1, B9D2, TNFRSF10A-DT, TBC1D10C, DIMT1, ARHGAP4, TASP1, TRIM62, SLA2, PDE6G, GABPA, SNRPB, PTPN2, LSM8, MIR4658, CPSF4, RBM10, CD99P1, SEMA7A, DNAJB13,
NDUFS3, BTG2, NFKBIB, NRARP, NEIL2, JUND, PMS2P1, LOC100130157, NAB2, ATG16L2, H4C16, KANSL1-AS1, S1PR2, PNPLA8, USE1, ZNF814, TSC22D4, NATD1, RPS13, SLC7A7, FBXO48, UNC93B1, RITA1, PDE3B, HNRNPUL2,
USP6, B3GNT4, RPS26, KMT5A, IRAK4, CARM1, PCSK4, FNDC8, FMNL3, DOT1L, ELAVL1, ZNF740, RIPOR1, STIM2, CENPH, GTF3C2, EXOSC3, INPPL1, BTBD2, GGA3, ZNF554, ALKBH3, PPP2R1B, KIF21B, CDK2,
UBE2G1, GEMIN7, LOC100507557, C11ORF48, EGR2, RUFY1, H3C2, CAD, MRPL23, SNORD125, SYF2, PPWD1, WDR83OS, EIF3C, ZGLP1, SLC7A5P1, ZFAT-AS1, CCNF, SNHG32, SKOR1, ZNF335, H1-4, TACC3, TOLLIP-DT, ACTR8,
MT-ATP6, PFDN5, SMG1P7, LOC100133315, WWP2, TEN1, IGFLR1, OTX1, MAP4K2, MAP3K10, RABEP2, NDST2, TSLIG3B, ZSWIM7, SMPD5, LOC728743, MIR4707, RDH5, LOC285074, PUS3, RBM17, SNORA7A, LCP1, YBEY, EAF2,
ZNF513, SRP14, GGA2, TMPO, NTHL1, TNK2-AS1, USF2, ZNF696, LOC100507501, TMEM198B, INPP5B, CEP63, L2HGDH, NDUFB8, TGIF2, LOC100506083, ALDH16A1, AP5B1, DDIT3, CD74, RPS14, ZNF876P, TMEM53, NOP53, MIER2,
LAMTOR4, FES, PTPRB, HLA-DOB, FDFT1, SURF6, EPC1, APEX1, DNAI7, RASSF2, ATF1, RAD9A, CHFR, KLHL26, RFC2, TMC8, NSL1, MOB3A, MRPL34, FBXO42, CLEC2D, FABP5, YARS1, NOL10, SHFL,
MAZ, GTPBP4, CWC15, SHOC2, MRPS5, ZNF383, LOC400099, CCT6B, MYPOP, PALS2, DVL2, WSB1, ABHD15, CENPM, MRPS9, FMNL1, MED18, FARS2, GFER, SNRNP40, PIM2, TLL2, ARHGDIB, MRPL22, APOBR,
HEY1, ZNF273, NDUFA8, MIR639, ELAC1, STRBP, AGER, AVIL, CCDC106, SURF1, RAB8A, TZMP1, GATM, STRADA, PRICKLE1, CENATAC, NOC4L, JAK3, SNAPC2, PAN2, CDIP1, KCNH4, LCK, TDP1, DNA2,
SMG1P2, PSKH1, LIG1, SNHG3, CROCCP2, LYRM7, INTS13, KAT5, C19orf53, EPB41, ARHGAP19-SLIT1, PCF11, DUSP28, ST3GAL2, NRN1L, POPDC2, FAM76A, ZKSCAN4, LRRC40, RPS9, MED28, UQCRFS1, ST6GALNAC4, LRP2BP, SLC25A5,
CDKN2D, ASTE1, TRPV1, PYROXD1, POLR3E, MIR1181, ZDHHC24, TSLIG3C, SNORD98, DENND5B, POLB, GP1BA, DBNL, NADK, NAIF1, ATM, SCIMP, LOC649330, C17orf100, SNORA68, TSLIG2, CHAC1, HSH2D, LOC100506302, HNRNPCL1,
PSME1, SPHK2, PKMYT1, GHRL, LOC389765, SNRPF, RBM15, CDK14, GPD1, STPG3, MED13L, DDX1, TANGO6, ZNF777, KDM6B, MIR600, SETX, FBXO38, DIPK1B, POLR1E, GLE1, SS18L2, ZNF575, SPIDR, CWC27,
TMEM183A, MED9, BFSP2, SGTA, RAB28, CATSPERH, SLC25A34, AGAP2-AS1, ENKD1, SNRPD2, PMPCB, TADA2A, ZNF79, LRCH3, JMJD1C, ETS1, NAPSA, RNF187, PARK7, RPP38-DT, STARD7-AS1, LOC100293704, FNDC5, PSMC1, LINC00339,
INSR, EBLN3P, FBXO46, EFCAB5, SNHG15, FEM1A, MIR3917, FAM120C, GAK, ILKAP, ESCO1, CAAP1, SNORD42B, MIR4442, CFAP119, MIA-RAB4B, FAM161A, MNAT1, ALAD, KCNK7, SLC25A42, LOC339666, GPER1, CIRBP, MX2,
NSA2, MIR939, MAD2L2, ZFAT, PGD, ATP2B1, PGAM2, NIPA1, SNORA73A, ZFP36, MRM2, DHPS, ZNF18, FBXO33, DRAM2, CDC25A, ARIH2OS, ST6GAL1, ATP9B, DUSP22, RCC1, CCDC97, TUBD1, CEP135, BTF3,
ANAPC15, NDUFAF6, ZNF880, GTF3C5, BCL2A1, CTU1, SYTL1, ZHX1-C8orf76, C19orf48P, ZNF586, NAA10, BMP2K, IKBKG, PDE6B, EXOSC4, ALKBH8, RUMY2, TRIM41, CTDP1, PPP5C, TCEANC, NUTF2, VHL, LILRB3, FBL,
PARG, SNRPD3, SMG1P5, SRP14-DT, CENPT, TAFAZZIN, CERS4, REXO1, RIMS3, NUDT16L1, KNDC1, RPL13AP5, STAC2, TMEM134, ZNF14, ANKRD12, PFN4, HCST, RIOK1, TRAPPC6A, ACTMAP, SFSWAP, BCL2L11, NOXRED1, GEMIN2P2,
ASB8, BPTF, CAPN11, LOC100506713, KDM8, LOC100289561, RNA28S5, ARHGEF6, RBM42, L3MBTL3, CCDC82, NDUFAF3, MRPS15, METTL17, CEP83, GNAO1, SMC2, SEPSECS, EXOSC7, NASP, DTNB, NT5C3A, UBIAD1, METTL1, TTC9C,
LOC100131655, RPL19P12, TBCCD1, ZMAT5, ZNF136, GAS5-AS1, KIAA0040, DIABLO, GTF3A, NAA38, ACYP2, MACO1, IFI16, MIR4292, SUGP1, RPL10A, OXA1L, NPM3, SH3BP5, ITIH4, SLC4A5, PRR19, TAF1B, LOC100652894, DNHD1,
ARPC1B, RBAK-RBAKDN, ATP2A1, RPL7A, IL17RA, MIR641, PRPF19, ZNF688, TLK2, ZSCAN22, TUT1, COX6B1, AASDHPPT, CCT6A3P, DDT, LCMT1, PMS2P4, SART3, QARS, CCDC9, SNORD38B, GATC, DOK3, E2F2, SNORA21,
SLC30A3, EIF2D, DNAJC9-AS1, RNF138, DRG2, GNMT, HINFP, ESR2, POLN, ZSWIM3, SNRNP70, ZNF30, C9orf40, EFCAB7, LNP1, MIR4695, HMGN2, CAMKMT, CAMK1D, SAXO2, NDUFB7, ATXN7L2, CYTH1, GAS5, TIAL1,
HNRNPD, LOC100129148, C8orf76, VASH2, C19orf38, TMEM131L, PGGT1B, MT-ATP8, DOCK10, PHF6, AKR1A1, NAGPA-AS1, NUP62, AP3D1, RNASEH2B, CORO7, ASMTL-AS1, CASTOR1, MYO1G, BANF1, TMPRSS9, HROB, ZNF580, UXT, CSKMT,
ZNF815P, CZIB, POMP, UBTF, CORO7-PAM16, ALKBH1, RAD17, CCDC124, SLC61A1, C21orf91-OT1, GNAI2, PPP3CA-DT, VOPP1
